# radiation sensitive

Organism: Drosophila melanogaster
Source: FlyBase phenotype annotations (phenotypic class, or the anatomical structure affected)
Aspect: phenotypic class

Phenotype that is an increased tendency for radiation exposure to cause toxic effects.

Genes whose perturbation gives this phenotype (87):
- DNAlig4 (DNA ligase 4): DNAlig4<57> (larval stage) PMID:14704177; DNAlig4<5> (larval stage) PMID:14704177; DNAlig4<57> (embryonic stage, rescuable maternal effect) PMID:14704177; 3 more
- mus105 (mutagen-sensitive 105): mus105<unspecified> PMID:108678; mus105<A1> (recessive) PMID:189178
- chico (chico): chico<flp147E> (recessive) PMID:17028317
- alph (alphabet): alph<S-331> PMID:19064708; alph<XS-88> PMID:19064708
- ry (rosy): ry<506> PMID:1316606
- mre11 (meiotic recombination 11): mre11<R569A> PMID:29695495; mre11<R559A> PMID:29695495; mre11<4RA> PMID:29695495; 3 more
- PolZ1 (DNA polymerase zeta subunit 1): PolZ1<A1> (recessive) PMID:6818427; PolZ1<3B> PMID:22532806
- MAGE (MAGE): MAGE<XL> PMID:23555814
- RecQ4 (RecQ4 helicase): RecQ4<14> (recessive) PMID:19572017
- Rassf (Ras association family member): Rassf<X36>; Rassf<X51>; Rassf<X16>; 1 more
- Tie (Tie-like receptor tyrosine kinase): Tie<Exel9028> (dominant) PMID:24675716; Tie<C098> PMID:24675716; Tie<e02680> PMID:24675716
- Xrcc2 (X-ray repair cross complementing 2): Xrcc2<CC> PMID:32006716
- Clbn (Caliban): Clbn<1Q> (third instar larval stage) PMID:22964637
- Ppat-Dpck (Bifunctional Phosphopantetheine adenylyltransferase - Dephospho-CoA kinase): Ppat-Dpck<43> PMID:18407920
- lok (loki): lok<E51> (recessive) PMID:11728459; lok<p6> PMID:17327271
- mog (mogura): mog<10>; mog<p>
- Pp4-19C (Protein phosphatase 19C): Pp4-19C<unspecified> (third instar larval stage) PMID:28040742
- mus203 (mutagen-sensitive 203): mus203<A1> (recessive) PMID:6818427
- Rev1 (DNA polymerase Rev1): Rev1<Δ> (recessive) PMID:39074150; Rev1<MB11152> PMID:22532806
- mus307 (mutagen-sensitive 307): mus307<D1> PMID:2105462
- Dna2 (DNA replication helicase/nuclease 2): Dna2<unspecified> PMID:108678; Dna2<A1> (recessive) PMID:189178; Dna2<A1> PMID:2105462
- mh (maternal haploid): mh<2> PMID:25242033
- rad50 (rad50): rad50<Δ5.1> PMID:15296753
- Ercc1 (Ercc1): Ercc1<X> (larval stage) PMID:15944364
- Usp5 (Ubiquitin specific protease 5): Usp5<1> (dominant) PMID:35393473
- Irbp (Inverted repeat-binding protein): Irbp<EX8> (recessive) PMID:17432935
- spn-A (spindle A): spn-A<093A> PMID:14592983; spn-A<3> PMID:14592983; spn-A<3> PMID:20617203; 1 more
- RecQ5 (RecQ5 helicase): RecQ5<5> (third instar larval stage) PMID:21203963
- Mnn1 (Menin 1): Mnn1<e200> PMID:15333582
- mus312 (mutagen-sensitive 312): mus312<D1> PMID:2105462
- mus206: mus206<A1> (recessive) PMID:6818427
- fbl (fumble): fbl<1> PMID:18407920
- mus102 (mutagen-sensitive 102): mus102<unspecified> PMID:108678; mus102<D1> PMID:2105462
- 14-3-3epsilon (14-3-3epsilon): 14-3-3ε<j2B10> (dominant) PMID:18665908
- mei-9 (meiotic 9): mei-9<A1> PMID:6412136; mei-9<unspecified> PMID:108678; mei-9<A1> (recessive) PMID:189178; 7 more
- PolH (DNA polymerase eta): PolH<12> PMID:25242033; PolH<12> PMID:22532806; PolH<Exc2.15> (maternal effect) PMID:24553286
- mus201 (mutagen-sensitive 201): mus201<D1> PMID:11367570; mus201<D1> PMID:6412136; mus201<D1> PMID:2105463
- Debcl (Death executioner Bcl-2): Debcl<22> PMID:19088092; Debcl<61> PMID:19088092; Debcl<48> PMID:19088092; 1 more
- PolD3 (DNA polymerase delta subunit 3): PolD3<L2> PMID:22532806
- Ether-resistant (Ether-resistant): Ether-resistant<1> PMID:2105463
- mus204 (mutagen-sensitive 204): mus204<A1> (recessive) PMID:6818427
- Kdm4B (Lysine demethylase 4B): Kdm4B<03531> (dominant) PMID:20675387
- mus202 (mutagen-sensitive 202): mus202<A1> (recessive) PMID:6818427
- Brca2 (BRCA2, DNA repair associated): Brca2<KO> PMID:23316441; Brca2<56E> (recessive) PMID:18266476
- mir-11 (mir-11 stem loop): mir-11<Δ1> (somatic clone) PMID:21856777; mir-11<Δ1> PMID:21856777
- Blm (Bloom syndrome helicase): Blm<N1> (recessive) PMID:17507683; Blm<N2> (recessive) PMID:17507683; Blm<D3> (recessive) PMID:10454573; 1 more
- mus310 (mutagen-sensitive 310): mus310<D1> PMID:2105462
- mus302 (mutagen-sensitive 302): mus302<D1> PMID:2105462
- Yod1 (Yod1 deubiquitinase): Yod1<1> PMID:35393473
- whd (withered): whd<1> PMID:18521119
- His2Av (Histone H2A variant): His2Av<810> PMID:21444826
- mus106 (mutagen-sensitive 106): mus106<D1> PMID:2105462; mus106<D1> PMID:108678
- mus111 (mutagen-sensitive 111): mus111<D1> PMID:2105462
- spn-B (spindle B): spn-B<1> PMID:14592983; spn-B<BU> PMID:17327271
- mus101 (mutagen-sensitive 101): mus101<D1> (recessive) PMID:21205937; mus101<unspecified> PMID:108678; mus101<D1> PMID:22796626
- Caf1-180 (Chromatin assembly factor 1, p180 subunit): Caf1-180<270> (dominant) PMID:17916346
- tefu (telomere fusion): tefu<stg> PMID:16020777; tefu<wk> PMID:16020777; tefu<atm-6> PMID:16648644
- hay (haywire): hay<nc2> (recessive) PMID:1458540; hay<nc2rvP18> (recessive) PMID:1458540; hay<nc2rv8> PMID:10224261; 2 more
- Cdk4 (Cyclin-dependent kinase 4): Cdk4<3> (recessive) PMID:17028317
- mei-41 (meiotic 41): mei-41<29D> (third instar larval stage) PMID:28040742; mei-41<A9> PMID:189178; mei-41<RT1> PMID:17895362; 21 more
- Tfb1 (Transcription factor B1): Tfb1<06949> (dominant) PMID:12509240
- nbs (nbs): nbs<1> PMID:16648644
- tws (twins): tws<430> (third instar larval stage) PMID:28040742
- mus305 (mutagen-sensitive 305): mus305<D1> PMID:2105462
- Myc (Myc): Myc<P0> (recessive) PMID:17028317; Myc<P1> (recessive) PMID:17028317
- Chrac-14 (Chromatin accessibility complex 14kD protein): Chrac-14<KG01051> PMID:24703848
- Sod1 (Superoxide dismutase 1): Sod1<n1> (recessive) PMID:9809435
- SMC5 (Structural maintenance of chromosomes 5): SMC5<GS3245> PMID:23555814
- mus304 (mutagen-sensitive 304): mus304<D1> (recessive) PMID:10733527
- SMC6 (Structural maintenance of chromosomes 6): SMC6<jnj-X1> (recessive) PMID:23555814; SMC6<jnj-R1> (recessive) PMID:23555814
- okr (okra): okr<17-11> (recessive) PMID:10454573; okr<RU> PMID:14504227; okr<17-11> PMID:14711410; 2 more
- azot (ahuizotl): azot<KO> PMID:25601460
- p53 (p53): p53<5A-1-4> (third instar larval stage) PMID:22964637; p53<-ns> PMID:16412438; p53<E4> PMID:12935877; 2 more
- spz (spatzle): spz<4> PMID:26333838
- dj-1beta (dj-1beta): dj-1β<ex54> PMID:23593018
- mof (males absent on the first): mof<1> (larval stage) PMID:22072291; mof<4> (embryonic stage, male limited) PMID:22072291
- Ppcs (Phosphopantothenoylcysteine synthetase): Ppcs<1> PMID:18407920
- Diap2 (Death-associated inhibitor of apoptosis 2): Diap2<7c> PMID:18166655
- grp (grapes): grp<06034> PMID:17028317
- PolQ (DNA polymerase theta): PolQ<D2> PMID:2105462; PolQ<D1> (larval stage) PMID:2105462
- rad201 (radiation-resistant 201): rad201<1> PMID:6785153; rad201<1> PMID:1473719; rad201<1> PMID:11517763; 3 more
- mus301 (mutagen-sensitive 301): mus301<D1> PMID:2105463; mus301<D1> PMID:2105462
- mrn (marionette): mrn<EP3605> (dominant) PMID:17339330; mrn<3> (dominant) PMID:17339330; mrn<5> (dominant) PMID:17339330; 3 more
- Irbp18 (Inverted repeat binding protein 18 kDa): Irbp18<f05006> (adult stage) PMID:27799520
- mus108 (mutagen-sensitive 108): mus108<A1> PMID:2105462
- mus207 (mutagen-sensitive 207): mus207<A1> (recessive) PMID:6818427; mus207<A1> (larval stage)
- rl (rolled): rl<1> PMID:9150426

Identifier: FBcv:0000442
Parent terms: is a phenotype
